GO term: myoblast fate commitment
Species: Macaca mulatta
Database: Gene Ontology annotations
Description: The process in which the developmental fate of a cell becomes restricted such that it will develop into a myoblast. A myoblast is a mononucleate cell type that, by fusion with other myoblasts, gives rise to the myotubes that eventually develop into skeletal muscle fibers.
Identifier: GO:0048625
Parent terms: is a cell fate commitment; part of myoblast differentiation
Aspect: biological process
Evidence codes: IEA electronic annotation

Genes annotated directly (2):
- EPAS1 (endothelial PAS domain protein 1): involved in, IEA
- TCF7L2 (transcription factor 7 like 2): involved in, IEA
